# endothelial tube morphogenesis

Organism: Homo sapiens
Source: Harmonizome dataset GO Biological Process Annotations 2015
Set type: biological process

The process in which the anatomical structures of a tube are generated and organized from an endothelium. Endothelium refers to the layer of cells lining blood vessels, lymphatics, the heart, and serous cavities, and is derived from bone marrow or mesoderm. Corneal endothelium is a special case, derived from neural crest cells. (Gene Ontology, GO_0061154)

Genes (8):
BMP4, DLL4, CTNNB1, ACVRL1, PRKD2, CSNK2B, RBPJ, CCM2

Link: http://amigo.geneontology.org/amigo/term/GO:0061154
